# CUCUUUC

Organism: Homo sapiens
Source: miEAA, miRBase Seed family mature

microRNAs (1):
hsa-miR-130b-5p
